MP_INCREASED_FIBROBLAST_PROLIFERATION
Mus musculus, MSigDB 2026.2.Mm, Mammalian Phenotype Ontology

greater the expansion rate of a fibroblast cell population by cell division

Exact source: MP:0011703

Members (42):
Acp1, Cacybp, Cbx7, Ccdc80, Cdkn1a, Cdkn2a, Cdkn2b, Col17a1, Dok1, Fbxo4, Fdxr, Fgfr3, Gadd45a, Hint1, Hmgn1, Hsd11b1, Htatip2, Ing1, Ip6k2, Lats1, Lum, Mdm2, Ndrg2, Nono, Nupr1,
Pak2, Patz1, Pcbp4, Pdgfra, Phf14, Pml, Rangrf, Rb1, Rbl1, Ski, Sulf1, Sulf2, Taf4, Tnf, Trp53, Usp11, Vcl
